Set: Kidney Efferent Arteriole Endothelial cell - Kidney
Species: Homo sapiens
Database: Enrichr library HuBMAP ASCTplusB augmented 2022
Set type: marker genes of a cell type
Resource: https://hubmapconsortium.github.io/ccf-asct-reporter/

Genes (103):
NAP1L5, MYOF, FXYD2, PPP1R3C, PSMB8, S100A6, MGLL, HKDC1, SERPINA1, PON2, VCAM1, ECHDC3, CLEC1A, ADGRG1, SPP1, SERPINE2, ARHGEF15, SHE, TM4SF18, APOD, TINAGL1, NT5E, STK32B, GBP3, DCBLD2,
SERPINE1, PLAAT4, CD74, TNFRSF11B, RNLS, NNMT, ME3, IL32, ARHGDIB, CASP4, S100A16, DUSP23, ABCA1, PLAU, ITGB8, MMP7, PAX8, IGFBP3, IFIT3, GBP1, UXS1, CD34, TGFBI, SPATS2L, ERG,
ICAM1, DNAAF11, MT1E, ADIRF, ADGRF5, THBS1, UGT2B7, PDE7B, PAM, TNFSF10, CCL2, APOL1, TGM2, TSPAN1, ITGB6, KCNJ16, IFITM3, CFH, FRG1CP, KRT7, SNRPN, TM4SF1, DNASE1L3, MYL9, TAPBPL,
C19orf33, IGFBP7, AKR1C3, CX3CL1, CRYAB, MYCT1, NTN4, HFE, PDZK1IP1, IFIT2, IFI44, APOL3, EMP1, PDGFB, IL1R1, AXL, AP1M2, CRLS1, PALMD, ELF3, NRG1, SQOR, MT1L, TNFRSF14, EDN1,
PECAM1, RARRES2, SYNPO2
